Relations of Homo sapiens RUVBL1 in curated interaction databases, through Pathway Commons (part 1 of 2)

RUVBL1 interacts with AAR2 (BioGRID) [PMID 28515276, 28561026]; ACE2 (BioGRID) [PMID 36057605]; ACLY (BioGRID) [PMID 35831314]; ACO2 (BioGRID) [PMID 27684187]; ACTB (IntAct/BioGRID/HPRD) [PMID 12963728, 14966270, 17643375, 22939629, 26344197, 26496610 and 2 more]; ACTC1 (BioGRID) [PMID 30890647]; ACTG1 (BioGRID) [PMID 17643375, 26344197]; ACTL6A (IntAct/BioGRID/HPRD) [PMID 11839798, 12963728, 14966270, 15647280, 16230350, 17721549 and 6 more]; ACTL6B (IntAct/BioGRID) [PMID 28514442, 33961781]; ACTR2 (BioGRID) [PMID 34079125]; ACTR5 (IntAct/BioGRID/HPRD) [PMID 16230350, 17721549, 22939629, 26496610, 28514442, 29643506 and 3 more]; ACTR6 (IntAct/BioGRID/HPRD) [PMID 15647280, 16230350, 24463511, 26344197, 28514442, 33961781 and 2 more]; ACTR8 (IntAct/BioGRID/HPRD) [PMID 16230350, 17721549, 28514442, 33961781]; ADRM1 (BioGRID) [PMID 35831314]; AGO2 (IntAct) [PMID 17932509]; AGR2 (BioGRID) [PMID 30575818]; AHCY (BioGRID) [PMID 35831314]; AHCYL1 (BioGRID) [PMID 35831314]; AHNAK (BioGRID) [PMID 26344197]; AIFM1 (BioGRID) [PMID 33961781]; AIMP2 (BioGRID) [PMID 35546148]; AKAP8 (BioGRID) [PMID 26344197]; AKT1S1 (BIND) [PMID 15829968]; ANG (IntAct) [PMID 28777577]; ANKHD1 (BioGRID) [PMID 35831314].
RUVBL1 interacts with ANKRD28 (BioGRID) [PMID 35831314]; ANKRD55 (BioGRID) [PMID 31620119]; ANLN (BioGRID) [PMID 31586073]; ANP32E (IntAct/BioGRID) [PMID 24463511, 35831314]; APEX1 (IntAct) [PMID 20808282]; APOA1 (BIND) [PMID 15829968]; AR (IntAct/DIP/BioGRID) [PMID 18087039]; ARAF (BioGRID) [PMID 29777862]; ARF6 (IntAct) [PMID 17353931]; ARHGEF10L (BioGRID) [PMID 32203420]; ARHGEF26 (BioGRID) [PMID 32203420]; ARHGEF28 (IntAct) [PMID 32203420]; ARMC5 (BioGRID) [PMID 35687106]; ARNT (BioGRID) [PMID 27684187]; ASH2L (BioGRID) [PMID 35831314]; ASNSD1 (BioGRID) [PMID 35271311]; ASXL2 (BioGRID) [PMID 36180891]; ASXL3 (BioGRID) [PMID 36180891]; ATG16L1 (BioGRID) [PMID 30196744]; ATM (BIND/IntAct) [PMID 15829968, 20371770]; ATP1A1 (BioGRID) [PMID 35681168]; ATP6V1B2 (BioGRID) [PMID 22939629, 26344197]; ATR (IntAct) [PMID 20371770]; ATXN3 (BioGRID) [PMID 30455355]; AURKB (BioGRID) [PMID 31586073].
RUVBL1 interacts with AXL (BioGRID) [PMID 35022314]; B9D1 (IntAct/BioGRID) [PMID 26638075]; BAG1 (BioGRID) [PMID 34428256]; BAP1 (BioGRID) [PMID 34591877, 35446349]; BAX (BIND) [PMID 15829968]; BBC3 (BIND) [PMID 15829968]; BCAR3 (IntAct) [PMID 17353931]; BCL3 (BioGRID) [PMID 20800578]; BIRC2 (BIND) [PMID 15829968]; BIRC3 (BIND/BioGRID) [PMID 15829968, 30948266]; BLVRB (BIND) [PMID 15829968]; BRCA1 (BioGRID) [PMID 26831064]; BRD4 (BioGRID) [PMID 30554943]; BRD8 (IntAct/BioGRID/HPRD) [PMID 12963728, 14966270, 15647280, 16230350, 24463511, 28514442 and 3 more]; BTF3 (BioGRID) [PMID 33644029]; BZW1 (BioGRID) [PMID 35831314]; CAD (BioGRID) [PMID 22939629, 26344197]; CAMKK1 (IntAct/BioGRID) [PMID 28514442, 33961781]; CAND1 (IntAct/BioGRID) [PMID 21145461]; CAPNS1 (BioGRID) [PMID 17643375]; CAPZB (BioGRID) [PMID 35271311]; CASTOR3P (IntAct) [PMID 16230350]; CCDC8 (BioGRID) [PMID 24711643]; CCDC87 (BioGRID) [PMID 17643375]; CCND1 (BIND) [PMID 15829968].
RUVBL1 interacts with CCNF (BioGRID) [PMID 36114006]; CD209 (BIND) [PMID 15829968]; CD82 (BIND) [PMID 15829968]; CDC42 (BioGRID) [PMID 22863883]; CDC42EP5 (BIND) [PMID 15829968]; CDC5L (IntAct/BioGRID) [PMID 20467437, 35831314]; CDCA5 (BioGRID) [PMID 31010829]; CDH1 (BioGRID) [PMID 25468996]; CDHR4 (BioGRID) [PMID 33961781]; CDK9 (BioGRID) [PMID 17643375, 27684187]; CENPA (IntAct/DIP/BioGRID) [PMID 19410544, 20080577]; CEP126 (IntAct/BioGRID/HPRD) [PMID 16169070]; CEP250 (BioGRID) [PMID 23443559]; CEP63 (IntAct) [PMID 35709258]; CFAP298 (BioGRID) [PMID 35271311]; CFDP1 (BioGRID) [PMID 26344197, 35271311]; CFTR (IntAct/BioGRID) [PMID 26618866, 31324722, 36012204]; CHD3 (BioGRID) [PMID 28977666]; CHD4 (BioGRID) [PMID 28977666, 35831314]; CHD8 (BioGRID) [PMID 35831314]; CHEK2 (IntAct/BioGRID) [PMID 23178491]; CIC (BioGRID) [PMID 29844126]; CIT (BioGRID) [PMID 31586073]; CNOT3 (BIND) [PMID 15829968]; COLGALT1 (BioGRID) [PMID 35831314].
RUVBL1 interacts with COPS3 (BioGRID) [PMID 35831314]; COPS5 (IntAct/BioGRID) [PMID 21145461]; CRBN (BioGRID) [PMID 26990986]; CREBBP (IntAct/DIP/BioGRID) [PMID 18087039]; CRTAC1 (IntAct/BioGRID) [PMID 28514442, 33961781]; CRY1 (BioGRID) [PMID 25756610]; CSAG2 (IntAct) [PMID 32761762]; CSAG3 (IntAct) [PMID 32761762]; CSNK2A1 (BioGRID) [PMID 35271311]; CSNK2A2 (BioGRID) [PMID 35271311]; CSTF3 (BIND) [PMID 15829968]; CTBP1 (IntAct) [PMID 31041561]; CTCF (BioGRID) [PMID 35831314]; CTNNB1 (IntAct/DIP/BioGRID/HPRD) [PMID 9843967, 16510874, 16510875, 18087039, 27684187]; CTSD (BIND) [PMID 15829968]; CUL1 (BioGRID) [PMID 35831314]; CUL3 (IntAct/BioGRID) [PMID 21145461, 35563538]; CUL4A (BioGRID) [PMID 36688959]; CUL7 (BioGRID) [PMID 24711643]; CYTH2 (BIND) [PMID 15829968]; DCTN2 (BioGRID) [PMID 34079125]; DDB2 (BIND) [PMID 15829968]; DDRGK1 (BioGRID) [PMID 32807901]; DDX17 (DIP) [PMID 20080577]; DDX27 (BioGRID) [PMID 26344197].
RUVBL1 interacts with DDX3X (DIP) [PMID 20080577]; DDX42 (BioGRID) [PMID 17643375]; DDX5 (DIP) [PMID 20080577]; DEPDC1B (BioGRID) [PMID 32203420]; DKC1 (IntAct/BioGRID/HPRD) [PMID 18358808, 19179534, 26186194, 28514442, 28561026, 33961781]; DLD (IntAct/BioGRID) [PMID 29128334]; DLG2 (BIND) [PMID 15829968]; DMAP1 (IntAct/BioGRID/HPRD) [PMID 12963728, 14966270, 15647280, 16230350, 17643375, 19845771 and 7 more]; DNAAF10 (BioGRID) [PMID 28561026, 33961781]; DNAJA1 (BioGRID) [PMID 35831314]; DNAJA2 (BioGRID) [PMID 35831314]; DNASE2 (IntAct/BioGRID) [PMID 17353931]; DNM1L (IntAct/BioGRID) [PMID 29128334]; DOCK8 (BioGRID) [PMID 32203420]; DOT1L (BioGRID) [PMID 35850772]; DPCD (IntAct/BioGRID) [PMID 17353931, 17643375, 28514442, 28561026, 33961781, 35271311]; DPP9 (BIND) [PMID 15829968]; DSG1 (IntAct) [PMID 17353931]; DSP (DIP) [PMID 20080577]; DYNC1I1 (BioGRID) [PMID 28718761]; DYNC1I2 (BioGRID) [PMID 28718761, 35831314]; E2F7 (IntAct/BioGRID) [PMID 17353931]; EAF1 (IntAct) [PMID 16230350]; EAPP (BioGRID) [PMID 28561026]; ECD (IntAct/BioGRID) [PMID 26711270, 33961781].
RUVBL1 interacts with ECT2 (BioGRID) [PMID 31586073]; EEA1 (IntAct) [PMID 17353931]; EED (BioGRID) [PMID 24457600]; EEF1A1 (IntAct/BioGRID) [PMID 20808282, 26344197]; EEF1AKMT3 (BioGRID) [PMID 23349634]; EEF2 (IntAct) [PMID 20371770, 20808282]; EFTUD2 (BioGRID) [PMID 28515276, 28561026, 35271311]; EHD1 (BIND) [PMID 15829968]; EHMT2 (IntAct/BioGRID) [PMID 27705803]; EIF1B (IntAct) [PMID 17353931]; EIF4A1 (DIP) [PMID 20080577]; EIF4A3 (IntAct) [PMID 20371770]; EIF6 (IntAct) [PMID 17353931]; ELAVL1 (BioGRID) [PMID 17643375]; EML4 (BioGRID) [PMID 35831314]; EP300 (IntAct) [PMID 20808282]; EP400 (IntAct/DIP/BioGRID/HPRD) [PMID 11509179, 12963728, 14966270, 15647280, 16230350, 18087039 and 7 more]; EPC1 (IntAct/BioGRID/HPRD) [PMID 12963728, 14966270, 15647280, 16230350, 24463511, 27153538 and 2 more]; EPC2 (IntAct/BioGRID/HPRD) [PMID 14966270, 15647280, 24463511, 28514442, 33961781, 35271311]; ERCC1 (BIND) [PMID 15829968]; ERCC2 (BIND) [PMID 15829968]; ERVK-19 (IntAct) [PMID 16230350]; ESR1 (IntAct/BioGRID) [PMID 21182205]; EWSR1 (BioGRID) [PMID 24999758]; EZH2 (BioGRID) [PMID 36517590].
RUVBL1 interacts with FAF1 (BioGRID) [PMID 28443643]; FAM20C (BioGRID) [PMID 32149426]; FANCD2 (BioGRID) [PMID 31180492]; FBL (BioGRID) [PMID 17636026]; FBXO10 (BioGRID) [PMID 33961781]; FBXO25 (BioGRID) [PMID 20473970]; FBXO46 (BioGRID) [PMID 23658844]; FBXO6 (BioGRID) [PMID 22268729]; FBXO7 (BioGRID) [PMID 27503909]; FBXW4 (BioGRID) [PMID 23658844]; FBXW7 (BioGRID) [PMID 33658012, 36159747]; FDFT1 (IntAct/BioGRID) [PMID 17353931]; FGF4 (BIND) [PMID 15829968]; FKBP5 (BioGRID) [PMID 35271311]; FKBP8 (BioGRID) [PMID 35271311]; FLI1 (BIND) [PMID 15829968]; FLII (BioGRID) [PMID 35831314]; FLNA (DIP) [PMID 20080577]; FLOT1 (BioGRID) [PMID 34079125]; FLRT1 (BIND) [PMID 15829968]; FNBP1 (BioGRID) [PMID 35831314]; FOSB (BIND) [PMID 15829968]; FOSL1 (BIND) [PMID 15829968]; FOXR2 (BioGRID) [PMID 26186194]; FTSJ1 (IntAct) [PMID 17353931].
RUVBL1 interacts with FUT3 (BIND) [PMID 15829968]; FZR1 (BioGRID) [PMID 33306668]; GAL (BIND) [PMID 15829968]; GATA4 (BioGRID) [PMID 35182466]; GATAD2A (BioGRID) [PMID 26344197]; GDF15 (BIND) [PMID 15829968]; GIPC1 (BIND) [PMID 15829968]; GNAS (IntAct/BioGRID) [PMID 17353931]; GOLGA3 (BioGRID) [PMID 35831314]; GOLGA4 (BioGRID) [PMID 35831314]; GPI (BIND) [PMID 15829968]; GPN1 (BioGRID) [PMID 17643375]; GPS1 (BioGRID) [PMID 35831314]; GRB2 (IntAct/BioGRID) [PMID 12577067, 19380743, 31980649]; GRHL1 (IntAct) [PMID 35013237]; GRK5 (BioGRID) [PMID 22952844]; GRWD1 (BioGRID) [PMID 29991511]; GSPT1 (BioGRID) [PMID 26344197]; GSTP1 (BIND) [PMID 15829968]; GTF2H1 (BIND) [PMID 15829968]; H2AC11 (IntAct) [PMID 24463511]; H2AC13 (IntAct) [PMID 24463511]; H2AC15 (IntAct) [PMID 24463511]; H2AC16 (IntAct) [PMID 24463511]; H2AC17 (IntAct) [PMID 24463511].
RUVBL1 interacts with H2AC4 (IntAct) [PMID 29643506]; H2AC8 (IntAct) [PMID 29643506]; H2AX (BioGRID) [PMID 18285460, 28242625]; H2AZ1 (IntAct/BioGRID) [PMID 17721549, 22467210, 24463511, 28242625, 33961781, 35271311]; H2BC1 (IntAct/BioGRID) [PMID 26186194, 26344197, 28514442, 33961781]; H2BC10 (IntAct/BioGRID) [PMID 24463511, 33961781]; H2BC11 (IntAct) [PMID 29643506]; H2BC21 (BioGRID) [PMID 35271311]; H2BC26 (BioGRID) [PMID 33961781]; H2BC3 (BioGRID) [PMID 27248496]; H2BC4 (IntAct/BioGRID) [PMID 24463511, 33961781]; H2BC6 (IntAct/BioGRID) [PMID 24463511, 33961781]; H2BC7 (IntAct/BioGRID) [PMID 24463511, 33961781]; H2BC8 (IntAct/BioGRID) [PMID 24463511, 33961781]; H3-3A (BioGRID) [PMID 35831314]; H3-3B (BioGRID) [PMID 35831314]; H3C1 (IntAct) [PMID 24463511, 29643506]; H3C10 (IntAct) [PMID 24463511, 29643506]; H3C11 (IntAct) [PMID 24463511, 29643506]; H3C12 (IntAct) [PMID 24463511, 29643506]; H3C2 (IntAct) [PMID 24463511, 29643506]; H3C3 (IntAct) [PMID 24463511, 29643506]; H3C4 (IntAct) [PMID 24463511, 29643506]; H3C6 (IntAct) [PMID 24463511, 29643506]; H3C7 (IntAct) [PMID 24463511, 29643506].
RUVBL1 interacts with H3C8 (IntAct) [PMID 24463511, 29643506]; H4C1 (IntAct/BioGRID) [PMID 24463511, 29643506, 30804502]; H4C11 (IntAct/BioGRID) [PMID 24463511, 29643506, 30804502]; H4C12 (IntAct/BioGRID) [PMID 24463511, 29643506, 30804502]; H4C13 (IntAct/BioGRID) [PMID 24463511, 29643506, 30804502]; H4C14 (IntAct/BioGRID) [PMID 24463511, 29643506, 30804502]; H4C15 (IntAct/BioGRID) [PMID 24463511, 29643506, 30804502]; H4C16 (IntAct/BioGRID) [PMID 24463511, 29643506, 30804502]; H4C2 (IntAct/BioGRID) [PMID 24463511, 29643506, 30804502]; H4C3 (IntAct/BioGRID) [PMID 24463511, 29643506, 30804502]; H4C4 (IntAct/BioGRID) [PMID 24463511, 29643506, 30804502]; H4C5 (IntAct/BioGRID) [PMID 24463511, 29643506, 30804502]; H4C6 (IntAct/BioGRID) [PMID 24463511, 29643506, 30804502]; H4C8 (IntAct/BioGRID) [PMID 24463511, 29643506, 30804502]; H4C9 (IntAct/BioGRID) [PMID 24463511, 29643506, 30804502]; HBB (BIND) [PMID 15829968]; HBE1 (BIND) [PMID 15829968]; HCFC1 (BioGRID) [PMID 35831314]; HDAC1 (BioGRID) [PMID 35831314]; HDAC2 (BioGRID) [PMID 35831314]; HDAC5 (BioGRID) [PMID 21081666]; HDAC6 (BioGRID) [PMID 29278704]; HDGF (BioGRID) [PMID 21907836]; HDLBP (BioGRID) [PMID 36244648]; HEXIM1 (BioGRID) [PMID 29845934].
RUVBL1 interacts with HIF1A (BioGRID) [PMID 27320910]; HINT1 (BioGRID) [PMID 16014379]; HIRA (BioGRID) [PMID 27217568]; HJURP (IntAct/DIP/BioGRID) [PMID 20080577]; HLA-B (IntAct/BioGRID) [PMID 17353931]; HNF1B (BioGRID) [PMID 27684187]; HNRNPR (IntAct) [PMID 20808282]; HNRNPU (DIP) [PMID 20080577]; HSD17B10 (IntAct/BioGRID) [PMID 26344197, 29128334]; HSPA1A (IntAct/BioGRID/HPRD) [PMID 12963728, 20808282, 32687490]; HSPA1B (IntAct/BioGRID/HPRD) [PMID 12963728, 20808282, 32687490]; HSPA1L (BioGRID) [PMID 17643375]; HSPA4 (BioGRID) [PMID 20371770, 35831314]; HSPA5 (BioGRID) [PMID 36042349]; HSPA7 (BioGRID) [PMID 32687490]; HSPA8 (BioGRID) [PMID 17643375, 27684187]; HSPB1 (BioGRID) [PMID 30669930]; HTRA3 (IntAct) [PMID 29477555]; HTT (IntAct/BioGRID) [PMID 25959826]; HUWE1 (BioGRID) [PMID 25147182]; ICAM1 (BIND) [PMID 15829968]; IER2 (BIND) [PMID 15829968]; IGF1R (BioGRID) [PMID 22939629]; IGF2 (BIND) [PMID 15829968]; IGF2-AS (BIND) [PMID 15829968].
RUVBL1 interacts with IKBKE (IntAct) [PMID 14743216, 17353931]; IKZF1 (BioGRID) [PMID 35583604]; IKZF3 (BioGRID) [PMID 35583604]; IL11 (BIND) [PMID 15829968]; ILF2 (IntAct) [PMID 20808282]; ILF3 (IntAct) [PMID 20808282]; ILK (IntAct/BioGRID) [PMID 25852190]; ING3 (IntAct/BioGRID/HPRD) [PMID 12963728, 14966270, 15647280, 16230350, 16387653, 24463511 and 4 more]; ING5 (BioGRID) [PMID 33961781]; INO80 (IntAct/BioGRID) [PMID 16230350, 17721549, 21303910, 22939629, 28514442, 29643506 and 2 more]; INO80B (IntAct/BioGRID/HPRD) [PMID 16230350, 17721549, 28514442, 28561026, 29643506, 33961781]; INO80C (IntAct/BioGRID/HPRD) [PMID 16230350, 17721549, 28514442, 33961781]; INO80D (IntAct/BioGRID/HPRD) [PMID 16230350, 17721549, 28514442, 33961781]; INO80E (IntAct/BioGRID/HPRD) [PMID 16230350, 17721549, 18922472, 21303910, 27939641, 28514442 and 1 more]; INSIG2 (BioGRID) [PMID 32322062]; INSR (BIND) [PMID 15829968]; INVS (IntAct) [PMID 29959317]; IPO9 (IntAct) [PMID 24463511]; IQCB1 (IntAct) [PMID 29959317]; IQGAP1 (BioGRID) [PMID 22863883, 35831314]; ISG15 (BioGRID) [PMID 33024031]; ITFG1 (BioGRID) [PMID 25437307]; ITLN1 (BioGRID) [PMID 33961781]; ITSN1 (BioGRID) [PMID 32203420]; JAZF1 (IntAct/BioGRID) [PMID 28514442, 33961781].
RUVBL1 interacts with JUN (IntAct) [PMID 25609649]; JUNB (BIND/BioGRID) [PMID 15829968, 35831314]; JUND (BIND) [PMID 15829968]; KAT5 (BIND/IntAct/DIP/BioGRID/HPRD) [PMID 10966108, 12963728, 14966270, 15647280, 15829968, 16230350 and 6 more]; KAT6A (BioGRID) [PMID 36180891]; KATNIP (IntAct) [PMID 26714646]; KCND3 (BioGRID) [PMID 17725712]; KCNJ14 (BIND) [PMID 15829968]; KIF20A (BioGRID) [PMID 31586073]; KIF20B (IntAct) [PMID 17353931]; KIF23 (BioGRID) [PMID 31586073]; KLK3 (BIND) [PMID 15829968]; KPNA1 (IntAct/BioGRID) [PMID 26496610]; KPNA2 (BioGRID) [PMID 35831314]; KPNB1 (BioGRID) [PMID 17643375]; L1TD1 (IntAct) [PMID 25702638]; LAMTOR1 (BioGRID) [PMID 34079125]; LARP7 (BioGRID) [PMID 26725010]; LEF1 (BioGRID) [PMID 9843967]; LENG1 (BIND) [PMID 15829968]; LENG8 (BIND) [PMID 15829968]; LENG9 (BIND) [PMID 15829968]; LGALS9 (BioGRID) [PMID 31995728]; LIG1 (BIND) [PMID 15829968]; LMNA (BioGRID) [PMID 22412018].
RUVBL1 interacts with LMNB2 (BIND) [PMID 15829968]; LMO1 (BIND) [PMID 15829968]; LMO7 (DIP) [PMID 20080577]; LRPPRC (BioGRID) [PMID 35831314]; LRRC59 (BioGRID) [PMID 32788342]; LRRFIP1 (BioGRID) [PMID 35831314]; LSM3 (BioGRID) [PMID 33961781]; LUC7L2 (BioGRID) [PMID 35831314]; LZTR1 (IntAct/BioGRID) [PMID 20211142]; MACROH2A1 (BioGRID) [PMID 28242625]; MAGOH (IntAct) [PMID 20371770]; MAP1B (BioGRID) [PMID 35777956, 35831314]; MAP1LC3A (IntAct) [PMID 20562859]; MAP2K3 (IntAct/BioGRID) [PMID 31980649]; MAP3K14 (IntAct) [PMID 14743216]; MAP3K3 (IntAct) [PMID 14743216]; MAP3K7 (IntAct/BioGRID) [PMID 14743216, 25241761]; MAP3K8 (IntAct) [PMID 14743216]; MAPK7 (IntAct/BioGRID) [PMID 31980649]; MAPK8 (IntAct/BioGRID) [PMID 31980649]; MAPT (IntAct) [PMID 26269332, 35063084]; MARCKS (BioGRID) [PMID 30942445]; MATR3 (BioGRID) [PMID 26344197, 29884807]; MAU2 (BioGRID) [PMID 31010829]; MAVS (BioGRID) [PMID 35733260].
RUVBL1 interacts with MAX (BioGRID) [PMID 29028833, 35831314]; MBTD1 (IntAct/BioGRID) [PMID 27153538, 28514442, 33961781, 35705031]; MCM2 (IntAct) [PMID 20808282]; MCM3 (IntAct) [PMID 20808282]; MCM4 (IntAct) [PMID 20808282]; MCM5 (IntAct) [PMID 20808282]; MCM6 (IntAct) [PMID 20808282]; MCM7 (IntAct) [PMID 20808282]; MCM9 (BioGRID) [PMID 26300262, 26870752]; MCRS1 (IntAct/BioGRID/HPRD) [PMID 16230350, 17721549, 28514442, 33961781]; MEAF6 (IntAct/BioGRID/HPRD) [PMID 12963728, 14966270, 15647280, 16230350, 28514442, 33961781]; MECOM (BioGRID) [PMID 23858473]; MED12 (BioGRID) [PMID 27684187]; MED19 (IntAct) [PMID 15175163]; MED9 (BioGRID) [PMID 27684187]; MEN1 (BIND/BioGRID) [PMID 15829968, 35850772]; MEPCE (BioGRID) [PMID 17643375]; METTL18 (BioGRID) [PMID 23349634]; METTL3 (IntAct/BioGRID) [PMID 29507755]; MGA (BioGRID) [PMID 35831314]; MLH1 (BioGRID) [PMID 17148452]; MLST8 (BioGRID) [PMID 33961781]; MME (IntAct/BioGRID) [PMID 17342744]; MMP1 (BIND) [PMID 15829968]; MOB3C (BioGRID) [PMID 37536630].
RUVBL1 interacts with MORF4L1 (IntAct/BioGRID/HPRD) [PMID 12963728, 14966270, 15647280, 16230350, 17573780, 20332121 and 5 more]; MORF4L2 (IntAct/BioGRID/HPRD) [PMID 12963728, 15647280, 16230350, 17573780, 20332121, 20808282 and 3 more]; MRE11 (IntAct) [PMID 20808282]; MRGBP (IntAct/BioGRID/HPRD) [PMID 12963728, 15647280, 16230350, 17573780, 24463511, 28514442 and 2 more]; MRPL23 (BIND) [PMID 15829968]; MRPS22 (BioGRID) [PMID 35831314]; MSN (BioGRID) [PMID 35831314]; MTA2 (BioGRID) [PMID 35831314]; MTOR (IntAct/BioGRID) [PMID 20371770, 22544753]; MYADM (BIND) [PMID 15829968]; MYC (IntAct/BioGRID) [PMID 11509179, 11839798, 12077335, 17314511, 29467282, 35013218 and 1 more]; MYCL (IntAct/BioGRID) [PMID 28514442, 33961781]; MYH10 (BioGRID) [PMID 35831314]; MYH14 (BioGRID) [PMID 35831314]; MYH9 (BioGRID) [PMID 35831314]; MYO1E (BioGRID) [PMID 35831314]; NAA40 (BioGRID) [PMID 33916271]; NAP1L1 (IntAct) [PMID 24463511]; NBEAL2 (IntAct) [PMID 29187380]; NCAM1 (BIND) [PMID 15829968]; NCAPG (BioGRID) [PMID 35831314]; NCBP1 (BioGRID) [PMID 20371770]; NCBP2 (IntAct) [PMID 32960270]; NCDN (BioGRID) [PMID 33961781]; NDN (IntAct/BioGRID) [PMID 32529326].
RUVBL1 interacts with NDUFA3 (BIND) [PMID 15829968]; NEDD4 (BioGRID) [PMID 16055720]; NEIL3 (BioGRID) [PMID 31980815]; NEK4 (IntAct/BioGRID) [PMID 25798074]; NFKB1 (IntAct) [PMID 25609649]; NFRKB (IntAct/BioGRID/HPRD) [PMID 16230350, 17721549, 22939629, 28514442, 33961781, 35271311]; NFX1 (BioGRID) [PMID 31059266]; NGB (BioGRID) [PMID 31405213]; NIPBL (BioGRID) [PMID 31010829]; NKX2-1 (BioGRID) [PMID 28192407]; NME1 (IntAct/BioGRID) [PMID 31980649]; NOP58 (IntAct/BioGRID) [PMID 17636026, 25404746, 28561026, 35271311]; NOPCHAP1 (IntAct/BioGRID) [PMID 17643375, 28514442, 28561026, 33961781]; NPHP1 (IntAct) [PMID 29959317]; NPHP3 (IntAct) [PMID 29959317]; NPHP4 (IntAct) [PMID 29959317]; NPM1 (DIP/BioGRID) [PMID 18087039, 20080577]; NR2C2 (BioGRID) [PMID 30463901]; NR2F6 (BIND) [PMID 15829968]; NTPCR (BioGRID) [PMID 17643375]; NTRK1 (BioGRID) [PMID 25921289]; NUFIP1 (IntAct/BioGRID) [PMID 17636026, 25404746, 28514442, 33961781]; NUMA1 (BioGRID) [PMID 26344197]; NUP43 (BioGRID) [PMID 26912792]; NUP98 (BIND) [PMID 15829968].